CLIC3 IDG ionchannel ARCHS4 coexpression
Homo sapiens, Enrichr library ARCHS4 IDG Coexp

Set type: genes whose expression correlates most with the named gene across public RNA-seq samples
Resource: http://amp.pharm.mssm.edu/archs4

Genes (299):
ABBA01000934.1, RABAC1, RNF181, TMSB4XP2, REXO1L8P, ENDOU, GZMK, RPS26P11, RP11-264F23.1, TMSB10P1, KRT18, CYP2D8P, PRF1, DNM1P34, SLC9A3P3, A2ML1, SCEL, CD8B, PFN1, ACTBP2, SFN, RP11-730G20.2, LGALS9C, CD3G, PKP3,
SPRR1B, RPL18AP15, RP11-267J23.4, NOSIP, TMPRSS11E, RP11-454H13.1, YBX1P4, CTD-2192J16.15, SULT2B1, EPS8L2, ZBTB22, ATP6V1G1P3, RPL41P5, RP13-93L13.2, CROCCP4, SLURP1, CAPN1, TTC22, LY6E, TGM1, RPL29P7, ARHGAP9, LLGL2, ABI3, TRBC2,
RHOF, ABHD6, SPINK7, RHCG, CFL1, IL36A, ZFPL1, TBX21, CTB-88F18.3, SMIM29, TATDN2P3, AC006445.6, LYPD2, KRT80, CTC-340A15.1, PPL, MAL, RPL30P12, RPL34P27, SIT1, ADGRG1, WDR45BP1, EPN3, CYSRT1, CX3CR1,
RPLP2, EVPL, RP11-794P6.2, IL23R, CLDN9, MUC21, FGR, PPIAP30, RPL10P5, RPL23AP65, GIMAP1-GIMAP5, NKG7, TRBJ2-7, SH3BGRL3, CD226, RPS26P31, CD247, BCAS4, XXBAC-BPG554J19.2, KLRK1, GZMH, RPL14, RAB25, XXBAC-BPG541D20.6, HCG4P3,
RP11-129B9.1, APOBR, KRT8P42, SREK1IP1, DUX4L28, TRAV2, H3-5, JOSD2, RIN3, OSTF1, KRTCAP2, VAMP8, RP11-777J24.1, TGM3, PLAAT4, COPE, RP11-345J4.6, GABRR3, RP11-627K11.1, CRYBG2, TXNP5, RPS21P4, RPL6P29, CTB-47B8.1, RRAS,
JUP, CST7, RPL13AP, YWHABP2, DUX4L18, GUCY1B2, RPSAP29, GZMM, RHOD, ABHD17A, KRT19, ASCL2, KRT78, PPIAP11, TRBV7-7, KRT8, SEM1P1, RP11-30P6.1, GZMA, HSPB1, POM121L6P, RNPEPL1, BMAL1, TRBJ1-5, HCST,
TMEM80, CRNN, TANGO2, ABHD17AP1, RP11-368M16.6, NDUFB4P1, RWDD1, ADHFE1, SPRR1A, MICB, XXBAC-BCX360G3.2, TPT1P9, ANXA2P1, CTC-550B14.1, COPZ2, LGALS9B, APOBEC3H, FGFBP2, RPS26P34, RAC2, RPSAP10, PLP2, RPSAP5, TRIM29, TMSB4X,
ZDHHC12, RANBP3, RPL24P2, PADI1, ANXA8L1, PRSS22, AC104532.2, IKBKG, AC007618.3, RPS26P15, ACTR3P2, RP11-448G4.2, ANXA8, RPL35P1, POLD4, ZAP70, CCDC112, PAXX, RPL6, EVPLL, RP11-318C24.1, ADCK5, AP000568.2, PPP1R3F, DRD5,
RP11-330L19.1, GIMAP7, AC007969.5, CSTA, GZMOP, GJB5, RP11-419C5.2, ECM1, RP11-107F6.4, PPP1CA, RPL13P2, RPS13P2, RP11-1099M24.7, TMPRSS11B, PXN, RP11-927P21.9, CTB-147C22.3, CLIC1, RP11-681N23.1, EPS8L1, OGFOD2, FGFBP3, TRBV7-6, BIN2P1, KRT13,
RP11-57C13.5, PYY2, TRBV7-5, S100A4, DUSP23, SELPLG, TMSB4XP1, PSME2P2, ZNF812P, DRD5P2, GRAMD4P7, LYPD3, RP11-522B15.1, RP11-408P14.1, UPK3B, RP11-304F15.5, AC091304.1, PLSCR5, SPRR3, PLA2G12AP1, LY6D, RP11-429A20.2, TRAV19, SSH3, RPL23AP17,
YAF2, HLA-J, CD52, PCED1B, RPL24P7, RP11-348H3.2, IDH3G, CTD-2031P19.4, PRR13P3, ABHD14B, PLEKHN1, CTC-484M2.1, RPL23AP55, KLK13, RHOH, TRAJ44, C19orf53, AC002985.3, ANXA2P2, CD27, KRT24, CNFN, RP11-253E3.1, RP1-40G4P.1, GNPTG,
BP-2171C21.2, CLTB, CD7, S100A16, RPL13AP25, PHB1P10, RP11-889L3.1, RP11-705C15.2, TMEM184A, S100A10, LY6G6C, RNF126, KRT8P37, TSSC4, MYL12B, GRAMD2A, ALKAL2, AC011933.2, C15orf62, RPSAP74, RAP1AP, CIMAP1D, RPS26P56, STAT4
